Set: hair morphology
Species: Homo sapiens
Database: Harmonizome dataset GAD Gene-Disease Associations
Description: Any measurable or observable characteristic related to the shape, structure, color, or pattern of the fine, keratinized filamentous growths arising from the epidermis of mammals. (Experimental Factor Ontology, EFO_0005038)
Set type: disease
Association: gene-disease associations curated from genetic association studies
Measurement: genetic association by data aggregation from genome-wide association and other genetic association studies

Genes (8):
TCHH WNT10A LCE5A TSHR FRAS1 EGF THADA NAF1
